# GOBP_POSITIVE_REGULATION_OF_TRANSCRIPTION_BY_RNA_POLYMERASE_II

Organism: Homo sapiens
Source: MSigDB 2026.2.Hs, GO biological process

positive regulation of transcription by RNA polymerase II

Members (1155):
ABHD14B, ABL1, ABRA, ACTN4, ACTR2, ACTR3, ACVR1, ACVR2A, ACVRL1, ADCYAP1, ADIRF, AFF1, AGO1, AGO2, AGRN, AHI1, AHR, AIRE, AKAP8L, AKIRIN1, AKIRIN2, AKNA, AKT1, ALX1, ALX4,
ANKRD23, ANXA2, APBB1, APBB2, APEX1, APP, AR, ARF4, ARHGEF2, ARID3A, ARNT, ARNT2, ARRB1, ARX, ASCL1, ASCL2, ASCL3, ASXL1, ASXL2, ASXL3, ATF1, ATF2, ATF3, ATF4, ATF5,
ATF6, ATF6B, ATF7, ATM, ATMIN, ATOH1, ATOH7, ATOH8, ATOX1, ATRX, ATXN7, AUTS2, BACH1, BARHL1, BARHL2, BARX2, BATF, BAZ1B, BCAS3, BCL11B, BCL2L12, BCL9, BCL9L, BCLAF1, BCLAF3,
BEX1, BHLHA15, BHLHE22, BHLHE23, BMAL1, BMAL2, BMP2, BMP4, BMP5, BMP6, BMPR1A, BMPR1B, BMPR2, BORCS8-MEF2B, BPTF, BRCA1, BRD3, BRD4, BRD8, BTBD18, CALCOCO1, CAMK1, CAMTA1, CAMTA2, CAND1,
CAPRIN2, CARF, CASC11, CASZ1, CCDC62, CCN1, CCNC, CCNK, CCNT1, CCNT2, CD200, CD40, CD81, CDC5L, CDC73, CDH13, CDK12, CDK13, CDK7, CDK8, CDK9, CDKN2A, CDX1, CDX2, CDX4,
CEBPA, CEBPB, CEBPD, CEBPE, CEBPG, CEBPZ, CETN2, CETN3, CGA, CHCHD2, CHD6, CHD8, CHP2, CHUK, CIITA, CITED1, CITED2, CKAP2, CLOCK, CNBP, COPS5, COQ7, CREB1, CREB3, CREB3L1,
CREB3L2, CREB3L3, CREB3L4, CREBBP, CREBRF, CREBZF, CRLF3, CRTC1, CRTC2, CRTC3, CRX, CSF3, CSRNP1, CSRNP2, CSRNP3, CSRP3, CTBP2, CTCF, CTCFL, CTNNB1, CTR9, CX3CL1, CXCL10, CXCR3, CYTL1,
DAB2, DAB2IP, DBP, DCAF6, DCN, DDIT3, DDRGK1, DDX17, DDX21, DDX3X, DEK, DHX36, DHX9, DLL1, DLX1, DLX2, DLX3, DLX5, DMRT1, DMRT2, DOT1L, DRD2, DUX4, DVL1, DVL2,
DVL3, E2F1, E2F2, E2F3, E2F4, E2F5, E2F7, E2F8, E4F1, EAF2, EAPP, EBF1, EBF2, EBF4, ECD, EDN1, EEF1D, EFCAB7, EGFR, EGLN1, EGR1, EGR2, EGR3, EGR4, EHF,
EIF5A, ELF1, ELF3, ELF4, ELF5, ELK1, ELK3, ELK4, ELL, ELL2, ELL3, EN2, ENG, ENY2, EOMES, EP300, EPAS1, EPC1, EPCAM, ERCC6, ERG, ESR1, ESR2, ESRRA, ESRRB,
ESRRG, ETS1, ETS2, ETV1, ETV2, ETV4, ETV5, ETV6, EXOSC9, EZH1, F2RL1, FADD, FBLN5, FEV, FEZF2, FGF1, FGF2, FGFR2, FHL5, FHOD1, FIGLA, FIZ1, FLI1, FOS, FOSB,
FOSL2, FOXA1, FOXA2, FOXA3, FOXC1, FOXC2, FOXD1, FOXD2, FOXD3, FOXF1, FOXF2, FOXH1, FOXI1, FOXJ1, FOXJ2, FOXJ3, FOXK2, FOXL2, FOXM1, FOXN1, FOXN4, FOXO1, FOXO3, FOXO4, FOXO6,
FOXP3, FOXR1, FSHB, FSTL3, FUBP3, FZD1, FZD4, FZD5, GABPA, GABPB1, GABPB2, GAL, GALR1, GALR2, GALR3, GATA1, GATA2, GATA3, GATA4, GATA5, GATA6, GBX2, GCM1, GCM2, GDF2,
GDNF, GFI1B, GLI1, GLI2, GLI3, GLIS1, GLIS2, GLIS3, GLMP, GMEB1, GMEB2, GMNC, GPER1, GPS2, GREM1, GRHL1, GRHL2, GRHL3, GRIN1, GSK3A, GSX1, GTF2A1, GTF2A2, GTF2F1, GTF2F2,
GTF2I, H2AZ1, HAND1, HAND2, HAX1, HCFC1, HCLS1, HDAC1, HDAC2, HDAC3, HDAC4, HDAC5, HDGF, HELZ2, HES1, HES6, HEXB, HEY1, HEY2, HEYL, HGF, HHEX, HIF1A, HINFP, HIPK2,
HIVEP1, HJV, HLF, HLTF, HMGA1, HMGA2, HMGB1, HMGB2, HNF1A, HNF1B, HNF4A, HNF4G, HNRNPD, HNRNPU, HOXA1, HOXA10, HOXA13, HOXA4, HOXA5, HOXA7, HOXA9, HOXB1, HOXB2, HOXB3, HOXB4,
HOXB5, HOXB7, HOXC10, HOXC11, HOXC13, HOXC4, HOXD10, HOXD13, HOXD3, HOXD4, HOXD8, HRAS, HSF1, HSF2, HSPA5, HTATIP2, HYAL2, ICE1, ICE2, IER2, IER5, IFI16, IFNB1, IFNG, IGF1,
IHH, IKBKB, IKBKG, IKZF3, IL10, IL11, IL13, IL17A, IL18, IL26, IL33, IL4, IL4I1, IL5, IL6, ING3, INHBA, INO80, IRF1, IRF2, IRF2BPL, IRF3, IRF4, IRF5, IRF6,
IRF7, IRF8, IRF9, IRX3, ISL1, ISL2, ITGA6, ITGA8, ITGB1BP1, JAG1, JAK2, JMJD6, JUN, JUNB, JUND, JUP, KANSL3, KAT2A, KAT2B, KAT5, KAT6B, KAT7, KAT8, KDM1A, KDM4C,
KDM6B, KLF10, KLF13, KLF14, KLF15, KLF18, KLF2, KLF4, KLF5, KLF6, KLF7, KMT2A, KMT2C, KMT2D, LARP7, LDB1, LDB2, LEF1, LEO1, LHX2, LHX3, LHX4, LIF, LILRB1, LIN37,
LIN52, LIN54, LIN9, LINC00941, LITAF, LMO1, LMO2, LMO3, LMO4, LMO7, LMX1A, LMX1B, LPIN1, LPIN2, LPIN3, LRP5, LRP6, MACC1, MAF, MAFA, MAFB, MAFF, MAFG, MAML1, MAML2,
MAML3, MAP2K1, MAP2K5, MAPK15, MAPK3, MAPK7, MAPKAPK5, MAVS, MAX, MBTPS2, MC1R, MCIDAS, MCM3AP, MCRS1, MECOM, MED1, MED10, MED11, MED12, MED12L, MED13, MED13L, MED14, MED15, MED16,
MED17, MED18, MED19, MED20, MED21, MED22, MED23, MED24, MED25, MED26, MED27, MED28, MED29, MED30, MED31, MED4, MED6, MED7, MED8, MED9, MEF2A, MEF2B, MEF2C, MEF2D, MEIS1,
MEIS2, MEIS3, MEIS3P1, MEN1, MEOX1, MEOX2, MEPCE, MESP1, MET, METTL23, MICAL2, MIR9-1HG, MITF, MIXL1, MKRN2, MLIP, MLLT10, MLX, MLXIP, MLXIPL, MMP12, MOSPD1, MRTFA, MRTFB, MSGN1,
MSX1, MTF1, MUC1, MYB, MYBBP1A, MYBL1, MYBL2, MYC, MYCN, MYD88, MYDGF, MYF5, MYF6, MYO1C, MYOCD, MYOD1, MYOG, MYSM1, MYT1L, MZF1, NACA, NAMPT, NANOG, NCBP1, NCBP2,
NCK1, NCK2, NCOA1, NCOA2, NCOA3, NCOA6, NCOA7, NDP, NELFA, NELFE, NEUROD1, NEUROD2, NEUROD4, NEUROD6, NEUROG1, NEUROG2, NEUROG3, NFAT5, NFATC1, NFATC2, NFATC2IP, NFATC3, NFATC4, NFE2L1, NFE2L2,
NFE4, NFIA, NFIB, NFIC, NFIX, NFKB1, NFKB2, NFKBIA, NFKBIZ, NFYA, NFYB, NFYC, NHLH1, NHLH2, NKRF, NKX2-1, NKX2-2, NKX2-4, NKX2-5, NKX2-6, NKX2-8, NKX3-1, NKX6-1, NKX6-3, NLRC5,
NLRP3, NME2, NOD2, NODAL, NOS1, NOTCH1, NOTCH2, NOTCH4, NPAS4, NPAT, NPM1, NR1D1, NR1D2, NR1H2, NR1H3, NR1H4, NR1I2, NR1I3, NR2C2, NR2E1, NR2E3, NR2F1, NR2F2, NR3C1, NR4A1,
NR4A2, NR4A3, NR5A1, NR5A2, NR6A1, NRF1, NRIP1, NRL, NUCKS1, NUFIP1, OGG1, OGT, OLIG1, OLIG2, OLIG3, ONECUT1, ONECUT2, ONECUT3, OSM, OSR1, OSR2, OTX1, OTX2, OVOL2, P2RY1,
PAF1, PAGR1, PARK7, PARP1, PAX2, PAX3, PAX5, PAX6, PAX8, PAX9, PAXBP1, PAXIP1, PBX1, PBX2, PBX3, PBX4, PCBP1, PCBP2, PCGF5, PCID2, PDX1, PEG3, PELP1, PER1, PF4,
PFKM, PGR, PHF8, PHIP, PHOX2A, PHOX2B, PIAS1, PID1, PIK3R1, PIK3R2, PIN1, PINK1, PITX1, PITX2, PKD1, PKD2, PKM, PKNOX1, PKNOX2, PKP1, PLA2G1B, PLAC8, PLAG1, PLAGL1, PLAGL2,
PLPP3, PLSCR1, POMC, POU1F1, POU2AF1, POU2F1, POU2F2, POU2F3, POU3F2, POU4F1, POU4F2, POU4F3, POU5F1, PPARA, PPARD, PPARG, PPARGC1A, PPARGC1B, PPP1CA, PPP1R10, PPP1R12A, PPP3CA, PPP3CB, PPP3R1, PPRC1,
PRDM10, PRDM12, PRDM15, PRDM16, PRDM2, PRDM4, PRDM5, PRKD1, PRKD2, PRKDC, PRKN, PROP1, PROX1, PRPF6, PRRX1, PSIP1, PSMC3, PSMC6, PTEN, PTF1A, PTH, PTMA, PTMS, PTOV1, PTPRN,
PURB, PWWP2A, PWWP2B, RARA, RARB, RARG, RAX, RAX2, RBBP4, RBM14, RBMX, RBPJ, RBPJL, REL, RELA, RELB, REPIN1, RFX2, RFX3, RFX4, RFX5, RFX6, RFX7, RFXANK, RFXAP,
RGCC, RGMA, RHOQ, RIGI, RIPK1, RIPK2, RIT2, RLF, RNASEL, RNF10, RNF20, RNF220, RNF4, RNF40, RORA, RORB, RPRD1B, RPS3, RPS6KA1, RPS6KA3, RPS6KA4, RPS6KA5, RREB1, RRP1B, RTRAF,
RUNX1, RUNX2, RUVBL2, RXRA, RXRB, RXRG, S100A10, S1PR1, SAFB, SALL1, SALL2, SATB2, SBNO2, SCX, SEM1, SENP1, SERPINF2, SETSIP, SETX, SF3B1, SFPQ, SFRP2, SHH, SHOX, SIRT1,
SIRT2, SIX1, SIX2, SIX3, SIX4, SIX5, SKAP1, SKI, SLC11A1, SLC9A1, SMAD1, SMAD2, SMAD3, SMAD4, SMAD5, SMAD9, SMARCA1, SMARCA2, SMARCA4, SMARCA5, SMARCAD1, SMARCB1, SMO, SNW1, SOX1,
SOX10, SOX11, SOX12, SOX14, SOX15, SOX17, SOX18, SOX2, SOX21, SOX3, SOX30, SOX4, SOX7, SOX8, SOX9, SP1, SP100, SP3, SP7, SPI1, SPIB, SPIC, SPX, SQSTM1, SRCAP,
SREBF1, SREBF2, SRF, SRY, SS18, SS18L1, SSBP2, SSBP3, SSBP4, ST18, STAT1, STAT2, STAT3, STAT4, STAT5A, STAT5B, STAT6, STING1, STK16, STRN3, SUB1, SUPT4H1, SUPT5H, TAF1, TAF10,
TAF11, TAF12, TAF13, TAF2, TAF3, TAF4, TAF4B, TAF5, TAF6, TAF7, TAF8, TAF9, TAL1, TBK1, TBL1X, TBL1XR1, TBP, TBX1, TBX19, TBX2, TBX20, TBX21, TBX3, TBX5, TBXT,
TCERG1, TCF12, TCF15, TCF20, TCF21, TCF3, TCF4, TCF7L2, TEAD1, TEAD3, TEAD4, TEF, TET1, TET2, TET3, TFAP2A, TFAP2B, TFAP2C, TFAP2D, TFAP2E, TFAP4, TFCP2, TFCP2L1, TFDP1, TFDP2,
TFE3, TFEB, TFEC, TFR2, TGFB1, TGFB3, THAP11, THAP3, THRA, THRAP3, THRB, TLR2, TLR3, TLR4, TLR7, TLR9, TLX1, TLX2, TMF1, TMPRSS6, TNF, TNFRSF1A, TNFSF11, TNIP1, TNIP2,
TNKS, TOX, TOX2, TOX3, TOX4, TP53, TP53BP1, TP63, TP73, TRAF6, TRERF1, TRIAP1, TWIST1, TXK, UBE2E1, UBP1, UCN, UHRF1, USF1, USF2, USF3, USP16, UTF1, VDR, VEGFA,
VENTX, VEZF1, WAS, WASL, WBP2, WDR82, WNT2, WNT3A, WNT5A, WNT7A, WNT8A, WT1, WWOX, WWTR1, XBP1, XCL1, XRCC6, YAP1, YBX1, YWHAB, YY1, YY2, ZBED1, ZBED3, ZBED4,
ZBTB16, ZBTB17, ZBTB18, ZBTB35, ZBTB38, ZBTB49, ZBTB7B, ZC3H12A, ZC3H8, ZC4H2, ZEB2, ZFAT, ZFHX3, ZFP91, ZFPM1, ZFPM2, ZFX, ZFY, ZGLP1, ZIC1, ZIC3, ZMIZ1, ZMIZ2, ZMYND8, ZNF143,
ZNF175, ZNF212, ZNF219, ZNF24, ZNF263, ZNF268, ZNF276, ZNF292, ZNF300, ZNF304, ZNF329, ZNF345, ZNF395, ZNF410, ZNF485, ZNF555, ZNF580, ZNF593, ZNF597, ZNF609, ZNF639, ZNF71, ZNF711, ZNF746, ZNF750,
ZNF76, ZNF780B, ZNF784, ZNHIT1, ZSCAN21

Exact source: GO:0045944
